Gene set: PMC2797439__F1
Species: Homo sapiens
Database: Harmonizome dataset PFOCR Pathway Figure Associations 2024
Description: Class IA PI3K signalling pathway (Pathway Figure Optical Character Recognition, )
Study: PMC2797439
Link: https://pfocr.wikipathways.org/figures/PMC2797439__F1.html
Set type: pathway
Association: protein-pathway associations extracted from figures in published literature
Measurement: association by literature curation

Genes (9):
FLCN FNIP1 MTOR PDK1 PI3 PTEN RHEB TSC1 TSC2
